Disease: Angel-shaped phalango-epiphyseal dysplasia
Species: Homo sapiens
Database: GenCC gene-disease validity submissions
Identifier: MONDO:0007114

Genes (1):
- GDF5 (growth differentiation factor 5): supportive (autosomal dominant, Orphanet) PMID:15173244 PMID:22828428
